Organism: Homo sapiens
Source: ChEA3, Enrichr query co-occurrence library
Content: the 300 genes that most often appear with the factor in gene lists submitted for enrichment analysis

Co-occurring genes (299):
TINAGL1, CXCL10, BHLHE40, MAFB, DLEC1, AURKB, EGR2, EGR1, NPPC, PTP4A3, CXCR4, HECA, CACNA1A, VSIG2, SERPINB8, PLPPR3, NTRK2, MRTFA, CXXC1, LPAR1, PRDM1, GATA3, FOS, CADPS2, HOOK2,
LOXL2, FZD9, LRIG1, ACTA2, NCOA3, PCDHB16, CPA4, CDKN1A, SOAT2, TNC, GDF15, LPL, EBF1, THBS1, SLC7A11, EFNA2, RGS18, BCL11A, ADAM12, SOX11, LGALS3, TENT5C, TMEM38B, LGALS12, ALCAM,
MEF2C, FRZB, JUN, S100G, MYC, AQP1, SOX6, ANK1, COL1A1, ALDH1A2, FST, PTGS2, HOOK1, ANKRD1, CCN1, DUSP29, SULF2, DDC, KLF4, EGLN3, SIX1, GADD45G, CCN2, CDH19, ATF3,
BIRC3, CCL2, PLAU, POLR2D, NR4A2, TAL1, PHLDA1, CYP1B1, EYA1, ACTC1, LOX, EFNA5, ANGPTL4, SOCS3, COL18A1, ETV1, PITX2, NR2F2, NT5E, CA4, RXRG, H19, CCND1, MYB, PGF,
MECOM, CA2, ID2, FOXA1, PARM1, PKN1, SFRP1, ZBTB16, C1QTNF1, DKK1, LMO2, LHFPL3, SOX9, OSER1, CD83, RUNX1, DDR2, COLEC11, ID1, RSAD2, C3, FANCA, FMO4, FOXC1, VCAN,
MTSS1, COL2A1, PAPPA, FOSL2, DDIT4, TIMP3, DLK1, NPRL3, IGF2, CDH11, MT2A, IGF1, PRRX1, CDKN2A, CXCL3, GBP4, RYR1, PLXNC1, EDN1, HAS2, CH25H, CD44, EPHA4, DUSP2, S1PR1,
LEF1, ABCA1, MOCOS, LRCH4, PLK2, CHD6, TBX15, NOL6, FBF1, ASCL1, UPP1, CXCL14, TCF7L2, GBP2, CD36, NPTX2, KRT18, GATD3, HHAT, CUX2, SLC6A12, ADAMTS1, HBEGF, COL3A1, ICAM1,
DPYSL2, HMGA2, INHBA, ERG, MME, IGFBP2, MMP9, ADH7, HEY1, RUNX1T1, POU3F1, SEMA3C, HOPX, TMEM119, ACTA1, LOXL1, RBFOX1, GFRA1, G0S2, TPPP3, NID1, CELSR1, TNF, LGALSL, MAMDC2,
IFIT2, NR4A1, NFATC1, FN1, P2RY1, CHEK2, ETV4, FOXJ1, SHISA2, IL33, IGFBP5, PROX1, FBN1, PPARG, MEST, MEIS1, GLI3, RARB, B3GALT2, CRABP2, PCDH7, KIT, FGL2, ADM, PLAGL1,
AIRE, NR2F1, EPAS1, BCL3, BMP2, PRNP, FAT4, CDKN2B, FLT1, DMTF1, MMP25, EOMES, IGFBP3, KCNJ2, C1QTNF3, MKI67, PIPOX, JPH1, RGS2, RGS16, CNTN1, COL12A1, RFX4, TNFAIP3, TRPM2,
FOSL1, PAX3, PRKCSH, VCAM1, DHRS3, TGFBI, EGR3, LAMA1, LRP2, CREB3L1, INSM1, KCNMB3, ID3, CAV1, ITGAX, IRF8, CD200R1, SPSB4, DIO2, EDIL3, ENC1, EDNRB, LTBP1, LIX1, MYCBP2,
CD34, EPHA7, PCDHGA5, NCAM1, GJA1, SAMD5, ITGB3, FADS1, LTBP3, ISL1, DPYSL3, FLRT3, CXXC4, PRDM16, POU3F2, NR4A3, CXCL2, GADD45A, TNNI3, MYOM2, SOX4, OTX2, ARL4C, ASPM

Transcription factor: TAL2 (TAL bHLH transcription factor 2)
